Leocottus kesslerii: curated Gene Ontology annotations
Source: UniProt-GOA
Evidence codes: ISS sequence or structural similarity

11-cis retinal binding (molecular function, GO:0005502)
- rho (Rhodopsin): enables, ISS

G protein-coupled photoreceptor activity (molecular function, GO:0008020)
- rho: enables, ISS

membrane (cellular component, GO:0016020)
- rho: located in, ISS

photoreceptor disc membrane (cellular component, GO:0097381)
- rho: located in, ISS

plasma membrane (cellular component, GO:0005886)
- rho: located in, ISS

G protein-coupled opsin signaling pathway (biological process, GO:0016056)
- rho: involved in, ISS

absorption of visible light (biological process, GO:0016038)
- rho: involved in, ISS

transducin-mediated opsin signaling pathway (biological process, GO:0141190)
- rho: involved in, ISS
